Organism: Sus scrofa
Source: Gene Ontology annotations
Aspect: biological process
Evidence codes: IBA biological aspect of ancestor; IEA electronic annotation; ISS sequence or structural similarity

Genes annotated directly (8):
- TEX12 (testis expressed 12): involved in, IBA
- C1orf146: involved in, IEA; IBA
- BAG6 (BAG cochaperone 6): involved in, IEA; ISS
- HORMAD2 (HORMA domain containing 2): involved in, IBA
- HORMAD1 (HORMA domain containing 1): involved in, ISS; IBA; IEA
- SYCE3: involved in, IEA; IBA
- TRIP13 (thyroid hormone receptor interactor 13): involved in, IEA; ISS
- TEX11 (testis expressed 11): involved in, IBA

Genes annotated directly: involved in, IEA (7):
- SYCE2
- MEIOC (meiosis specific with coiled-coil domain)
- SYCP1
- SYCE1
- SYCE1L
- C1H14orf39 (chromosome 1 C14orf39 homolog)
- SHOC1 (shortage in chiasmata 1)

GO term: synaptonemal complex assembly
The cell cycle process in which the synaptonemal complex is formed. This is a structure that holds paired chromosomes together during prophase I of meiosis and that promotes genetic recombination.
Identifier: GO:0007130
Synonyms: synaptonemal complex formation
Parent terms: is a cellular component assembly; is a chromosome organization involved in meiotic cell cycle; is a synaptonemal complex organization; part of homologous chromosome pairing at meiosis
Child terms with annotated genes: lateral element assembly (1)
